GO term: positive regulation of gluconeogenesis
Species: Xenopus laevis
Database: Gene Ontology annotations
Description: Any process that activates or increases the frequency, rate or extent of gluconeogenesis.
Identifier: GO:0045722
Synonyms: up regulation of gluconeogenesis; up-regulation of gluconeogenesis; upregulation of gluconeogenesis
Parent terms: is a regulation of gluconeogenesis; is a positive regulation of biosynthetic process; is a positive regulation of glucose metabolic process
Regulates: positively regulates gluconeogenesis
Aspect: biological process
Evidence codes: IEA electronic annotation; ISS sequence or structural similarity

Genes annotated directly (3):
- ctdspl2.S (CTD small phosphatase like 2 S homeolog): acts upstream of or within, IEA
- ctdspl2.L (CTD small phosphatase like 2 L homeolog): acts upstream of or within, IEA
- foxo1.L (forkhead box O1 L homeolog): acts upstream of or within, ISS
